Organism: Mus musculus
Source: miEAA, GO Annotations indirect mature

microRNAs (23):
mmu-miR-136-5p, mmu-miR-15a-5p, mmu-miR-181a-5p, mmu-miR-200a-3p, mmu-miR-200b-3p, mmu-miR-204-5p, mmu-miR-211-5p, mmu-miR-301b-3p, mmu-miR-3097-3p, mmu-miR-329-3p, mmu-miR-343, mmu-miR-362-3p, mmu-miR-425-5p, mmu-miR-466a-3p, mmu-miR-466d-3p, mmu-miR-466f-3p, mmu-miR-466q, mmu-miR-467f, mmu-miR-541-5p, mmu-miR-669c-3p, mmu-miR-694, mmu-miR-717, mmu-miR-7b-5p

microRNA set: establishment of planar polarity of embryonic epithelium (GO:0042249)
